purine nucleobase metabolic process
Candida parapsilosis CDC317, Gene Ontology annotations

The chemical reactions and pathways involving purine nucleobases, one of the two classes of nitrogen-containing ring compounds found in DNA and RNA, which include adenine and guanine.

Identifier: GO:0006144
Synonyms: purine base metabolic process; purine base metabolism
Parent terms: is a nucleobase metabolic process; is a purine-containing compound metabolic process
Child terms with annotated genes: purine nucleobase catabolic process (1); purine nucleobase biosynthetic process (5); adenine metabolic process (3); xanthine metabolic process (1)
Aspect: biological process
Evidence codes: IEA electronic annotation

Genes annotated directly (2):
- CPAR2_406950 (uncharacterized protein): acts upstream of or within, IEA
- CPAR2_213600 (uncharacterized protein): acts upstream of or within, IEA

Further genes annotated to more specific terms (6):
- ADE4 (amidophosphoribosyltransferase)
- MET6 (5-methyltetrahydropteroyltriglutamate-homocysteine S-methyltransferase)
- MIS11 (trifunctional formate-tetrahydrofolate ligase/methenyltetrahydrofolate cyclohydrolase/methylenetetrahydrofolate dehydrogenase)
- ADE5,7 (bifunctional aminoimidazole ribotide synthase/glycinamide ribotide synthase)
- CPAR2_214150 (uncharacterized protein)
- ADE1 (phosphoribosylaminoimidazolesuccinocarboxamide synthase)
